intestinal lipid catabolic process
Rattus norvegicus, Gene Ontology annotations

The chemical reactions and pathways resulting in the breakdown into fatty acids and monoglycerides of lipids in the small intestine. Lipids are broken down by lipases released by the pancreas.

Identifier: GO:0044258
Synonyms: intestinal lipid breakdown; intestinal lipid catabolism; intestinal lipid degradation
Parent terms: is a lipid catabolic process
Aspect: biological process
Evidence codes: ISO sequence orthology

Genes annotated directly (1):
- Pnliprp2 (pancreatic lipase related protein 2): acts upstream of or within, ISO
